Organism: Homo sapiens
Source: Enrichr library DepMap CRISPR GeneDependency CellLines 2023
Set type: genes whose CRISPR knockout reduces the fitness of a cancer cell line
Resource: https://depmap.org/

Genes (490):
ABHD17A ABL1 ACD ACTR5 ADSS2 AGFG1 AIF1L AK2 ALAD ANKFY1 ANKRD49 ANKRD65 ANP32E AP2B1 APLP1 APOC1 AQP7 ARF1 ARF6 ARHGAP27 ARID2 ARID4A ATAD5 ATIC ATP1B3
ATP5IF1 ATP5ME ATP5PF ATP5PO BAZ1A BCR BCS1L BIRC6 BLTP2 BOLA3 BRCA1 BRCA2 BRCC3 BRMS1 BTAF1 C19orf25 C1orf56 C1QBP CAD CARM1 CARS2 CBLL1 CBX1 CCNE1 CDS2
CDYL CEL CEP43 CERS2 CHCHD3 CHKA CHRAC1 CHST8 CHTF18 CIT CITED2 CKS2 CLK2 CLUH CMC1 CMIP CNOT2 CNOT7 COA3 COA5 COA6 COA7 COASY COG4 COMMD6
COQ2 COX10 COX11 COX18 COX4I1 COX5B COX6B1 COX6C COXFA4 CPOX CRYGD CSDE1 CYB5B CYC1 CYP26A1 DARS2 DCP2 DDX28 DGKD DHODH DHX30 DHX34 DIAPH1 DLD DLST
DNAJA1 DPH6 DPY30 DRAP1 DSCC1 DTD1 E2F3 EEFSEC EFNA3 EFR3A EHBP1L1 EIF4EBP1 ELF4 ELL2 ELOA EMC1 EMC2 EMC4 EMC6 EME1 ENO1 EP300 EPC1 ETV5 EXOC2
EXOC8 FADD FAM168A FAM50A FANCM FARS2 FBXO11 FBXO28 FDFT1 FIS1 FLVCR1 FPGS GAB2 GADD45GIP1 GART GATA1 GATA2 GATAD2A GFM1 GFM2 GGN GLRX5 GLS GMNN GOLGA6L6
GOLGA8R GOT2 GPI GRSF1 GSC2 H1-2 H1-4 H2AC7 H2BC17 H2BC3 H3C1 H3C10 H3C11 H3C3 H3C4 H4C7 HAPSTR1 HARS2 HCRT HDAC7 HEMK2 HIF1AN HIGD2A HOXA11 HOXD13
HSD17B10 HSD17B12 HUS1 IDH3A IKZF1 IMMT IMPDH2 INTS10 IPPK IRF2BP1 IRF2BP2 ISYNA1 ITM2B ITPK1 KATNB1 KCTD10 KEAP1 KHSRP KIAA2013 KIDINS220 KIF14 KIFBP KLF5 KMT2D KNTC1
KRAS KRTAP17-1 LDB1 LDB2 LDLR LIAS LIG1 LLPH LMO2 LRP8 LRRC57 LRRC73 LTB4R LYL1 MAP3K7 MAPK1IP1L MBD4 MBNL1 MBTPS2 MCIDAS MCRIP2 MDM2 MED13L MED15 MED16
MED19 MED23 MED24 METTL15 METTL17 MICOS10 MICOS13 MIMS1 MIPEP MLX MMACHC MMGT1 MRM2 MRPL12 MRPL15 MRPL17 MRPL18 MRPL19 MRPL23 MRPL24 MRPL40 MRPL44 MRPL46 MRPL48 MRPL51
MRPL58 MRPL9 MRPS17 MRPS18B MRPS26 MRPS28 MRPS30 MRPS31 MRPS6 MRPS9 MTF1 MTR MUS81 MYB MYBL2 MZF1 MZT2A NAA30 NACA2 NACC1 NAMPT NASP NCOR1 NDUFA13 NDUFA2
NDUFA5 NDUFA6 NDUFA8 NDUFA9 NDUFAF3 NDUFAF7 NDUFB11 NDUFB2 NDUFB4 NDUFB6 NDUFB8 NDUFC1 NDUFS2 NDUFS3 NDUFV2 NFATC2IP NFATC3 NFE2L3 NFKBIE NFYA NGRN NIPBL NME2 NMNAT1 NOA1
NOL4L NOSTRIN NPB NSMCE1 NUTM2A NWD1 NXT1 OR10H1 OR1E2 OVGP1 PAGR1 PALB2 PARS2 PAXIP1 PCNX3 PCYT2 PDCD5 PDHA1 PDS5A PDSS1 PDZK1 PEDS1 PET117 PEX1 PEX13
PEX14 PEX19 PEX26 PEX6 PEX7 PHF23 PHF6 PHIP PNMT POLE3 POLG POLG2 POLR1G POT1 PPL PPP2R2A PPP6C PRAMEF18 PRDX2 PRKAG1 PRKRIP1 PRRC2A PSME3 PSMG1 PSTK
PTBP1 PTDSS1 PTGER3 PUM1 QRFP QRICH1 QRSL1 RAB10 RAB5C RAB7A RAD54L2 RANBP1 RARS2 RAVER1 RCOR1 RELA REST RFK RHOA RHOF RILP RILPL1 RMI2 RNF31 RNF40
RPP25L RPS6KA4 RPUSD3 RPUSD4 RRAGC RREB1 RRP36 SAMD4B SARDH SCAF1 SCO1 SCO2 SDF2L1 SDHA SDHB SEPHS1 SEPHS2 SEPSECS SETDB1 SHLD2 SIGLEC11 SINHCAF SLC25A1 SLC25A51 SLC29A4
SLC2A6 SLC31A1 SLC44A2 SLC7A1 SLF2 SLX4 SMARCC1 SMARCD2 SMIM11 SORT1 SOS1 SOX12 SP1 SREBF1 SREBF2 SRRD SSBP3 STAG2 STAMBP STAT5B STK11 STN1 STRIP1 STX4 SULT1A1
SURF1 SURF2 SYNCRIP TAF1D TBC1D10C TBC1D28 TBL1XR1 TCERG1 TECR TFAP4 TGFBRAP1 THAP5 TIMMDC1 TIPARP TKT TMEM167A TMIGD1 TMX2 TNPO1 TPK1 TPM4 TRAF2 TRIM28 TRIT1 TRMT6
TSC2 TSFM TSLIG3B TUFM TXN2 UBAP2L UBE2G1 UBE2S UBR5 UMPS UQCC1 UQCC3 UQCR10 UQCRB UROS USP3 USP48 VMA21 VTI1B WAC WDR48 WDR62 WDR73 XCL2 XPR1
XRCC4 YJEFN3 YPEL1 ZBTB16 ZC3H4 ZFP36L2 ZFP91 ZFPM1 ZFR ZNF143 ZNF217 ZNF317 ZNF592 ZNF638 ZZZ3

Gene list: NCO2
